# nuclear SCF ubiquitin ligase complex

Organism: Candida dubliniensis CD36
Source: Gene Ontology annotations
Aspect: cellular component
Evidence codes: IEA electronic annotation

A ubiquitin ligase complex, located in the nucleus, in which a cullin from the Cul1 subfamily and a RING domain protein form the catalytic core; substrate specificity is conferred by a Skp1 adaptor and an F-box protein. SCF complexes are involved in targeting proteins for degradation by the proteasome. The best characterized complexes are those from yeast and mammals (with core subunits named Cdc53/Cul1, Rbx1/Hrt1/Roc1).

Genes annotated directly: part of, IEA (4):
UBC4, CDC53, HRT1, SKP1

Identifier: GO:0043224
Synonyms: nuclear cullin complex; nuclear SCF complex; nuclear Skp1/Cul1/F-box protein complex
Parent terms: is a nuclear ubiquitin ligase complex; is a SCF ubiquitin ligase complex
